Organism: Mus musculus (genes given as human orthologs)
Source: Harmonizome dataset Allen Brain Atlas Adult Mouse Brain Tissue Gene Expression Profiles
Set type: tissue
Association: gene-tissue associations by differential expression of gene across tissues
Measurement: gene expression by in situ hybridization

High expression (417):
CEMIP2, LYPD6, CCNE1, CBLN4, HEXD, LHFPL2, LEFTY2, SNX29, LHFPL3, ASB10, STX5, KLK10, AXIN2, ZNF423, EPHA1, DDX20, OXNAD1, PSTPIP1, BACE2, LYPD6B, MLYCD, CXCL6, SLC51B, KRT71, RTP1,
MAP10, AMTN, ALK, LARP7, GABBR1, NPR1, INSL6, NDC80, SUCO, TTC19, NLN, TAF1, ZNF384, DNAJB13, KREMEN2, SPSB3, DIPK1C, SERPINB4, BMS1, SNX31, SLC7A13, HMCN1, FZD5, SLITRK6, KNTC1,
SCARF1, PPP2CB, EPHA2, IKZF4, SPG21, NECAB3, EXOC1, CSNK2A2, DNAJC6, OR4C3, ADGRF1, NXPH1, OR1J1, MEGF11, GPR151, METTL27, GAP43, TEKTL1, PCDHA5, CBLN2, PRC1, TRIP13, TNKS, CEBPG, CHRNA3,
PKIB, TUBD1, CES5A, OXR1, FGF16, ODAD2, UPK3B, OXSR1, TTC27, TLN2, AOC3, HJV, MAD2L2, SLC25A37, SPDEF, CTRC, INHBE, TPH1, ARMCX1, KLK14, SLC6A7, HPSE2, SLC10A5, ASF1A, NEK6,
UBE2E3, SLC29A1, LRRC3B, PDE6C, HDAC9, TOGARAM2, PTGS1, ADAMTS13, SPMIP10, CMTM7, CDHR4, SPAG4, CFAP157, SNAP47, ZP2, ABHD16B, PRKCQ, CENPI, AP2A2, GALNT14, SLC26A9, UNC80, GALK2, PGK2, TIPARP,
CHST3, SPP2, LTBP1, NWD2, PPIL6, SPATA18, RASL11A, BBS9, AGRN, TMEM150A, CTNNBIP1, B4GALT5, PRDX4, FAM20A, OR2AG1, WFIKKN2, TEKT4, MAK, VWC2L, STARD6, GSTO2, C10orf53, JPT2, TACC3, ACSL3,
USP35, IFITM3, DNAL1, GK5, PAXX, CFAP141, CEP112, GLI3, GLCE, CARS1, ROBO1, NMNAT2, ANKRD34C, DSTYK, COLEC10, KCTD8, UBAP2, CD44, TMEM222, GABRA4, PATL2, HARBI1, ADGRD1, COL12A1, LRFN5,
RAD50, OPRM1, L1CAM, DISP3, CFAP100, TCF7L2, LRCH2, PLIN1, GPR153, SHC3, ZSCAN26, SULT1C2, WNT4, CHST10, DLC1, RNF220, C4orf50, TUFM, ACOT13, ZPLD1, SUSD3, SELE, ZNF579, SCRN1, CNTNAP4,
STAG2, TNC, SOCS2, MGAT4A, ZAP70, RWDD3, NLRP9, MCUB, DPEP2, GGNBP2, ADAM21, DNASE1, SLC46A2, TOX3, KLF6, CHRNB2, LAMC3, HAUS1, SMIM5, MORF4L1, NTNG1, KCNJ12, PAQR3, TIMP3, CR1L,
TBC1D16, PRDM1, HOOK1, POU5F2, NHLH2, DDAH1, SDK2, GHR, C9orf50, ANAPC7, CA9, CACHD1, TRPM6, RSBN1L, KDELR2, CTNNA3, MORN4, MAPT, SCGB1A1, SCUBE2, DNAH12, SHISAL1, KCTD14, PPIE, ZBTB4,
RIMOC1, IER3, BDNF, NANOS3, SLC22A16, DNAI3, PLCXD2, DIO1, RAB3C, TENT5D, LIN37, TMEM87B, BATF, OTOS, MAOB, SAYSD1, PCED1B, PTH2R, COL15A1, APOBEC3B, AKNAD1, CTNNB1, PRND, SPOUT1, ATF7IP2,
DDX18, GSS, CTNNA2, SLC35B1, GABBR2, FHOD3, ABHD12B, XYLT2, MAST1, NADK, EPHA8, NR3C1, MARCHF11, PCDHA1, GBX2, EME1, APCS, PRAP1, TRUB1, BCDIN3D, CCER1, KRT75, CDKL1, SHISA9, GASK1A,
ROS1, TTLL6, STXBP6, MGAT4C, E4F1, MYO3A, ZBBX, PTPN7, CPNE7, NPHS1, CACNA1B, CREG1, KIAA1217, C16orf96, TGFB2, USP53, AKR1E2, DNAH6, CCDC28A, SEPTIN10, CPSF1, DPYSL5, PTPDC1, CLINT1, DNAJC25,
EEF1G, NHLRC2, MRGBP, ARHGEF40, CRELD1, SYNGR1, VRK1, C20orf96, MGST3, SPATA33, FITM1, RFX6, STK33, TLCD4, PPP1R3F, PLEKHG1, CFAP43, CHRNB3, CHST2, TPD52, NTN3, DNAAF3, WWP2, ATG4B, MVD,
ANO1, CLEC18B, SPMAP1, GNG3, TDRD1, GDF11, PRSS57, POPDC2, BLOC1S2, CIAO2A, RBPMS2, NT5DC3, GPR179, NUDT18, SNAPC5, ARSK, NT5E, ABCG8, RAMP3, AKAP13, RAB4A, TH, SGMS2, TECTA, UCHL1,
LRRC8B, TSPAN4, RNFT2, TMEM163, GPR4, MIF4GD, TRIM32, CUBN, FAM216A, CYP2C18, PRPS1L1, ZDHHC22, SMARCA1, RPL10, MXD1, MMP10, ATP6V0C, TDP1, ERO1B, CFAP54, AGFG1, CFAP161, OR14J1, FAM81B, FGF7,
GRID2IP, LRTM2, CHRNE, TAFA5, BDH2, ENKUR, HSPH1, GKN2, BTBD16, HRH3, DIXDC1, MAP3K6, SERPINF2, CCAR1, STMN1, HMMR, PCDHA3

Low expression (329):
ZNF691, HAO1, CXCR3, CST9L, DSE, CRTAP, TSC22D2, RRP36, TLR8, OOSP2, AFP, TMEM101, AGFG2, DKKL1, QPCT, TNNI3K, TMEM213, CTSE, THG1L, RMND5B, LRRC8E, SLC16A8, ESRP2, RAB3D, TSTD1,
ITIH4, OR5A1, GDF9, COXFA4L3, SERTAD1, SH3TC1, CD4, KLHL31, CCKBR, USP51, ADRA2A, OR13G1, CPLX4, INTS7, SEC31B, ZNF770, DEPDC1B, MAPRE1, ANTXRL, UNC93A, HPSE, MFAP2, CCDC42, METRNL, HTRA1,
SLC19A3, PKIG, GGT6, SWSAP1, TST, PGM5, MRPL52, OLFML2B, BOLL, GSTM5, NELFE, ATG10, GP6, UGT2B10, FKBP14, BLM, MUC6, SLC16A14, STN1, PAFAH2, CPN2, FAM78A, ARPP19, SIPA1L1, GPX6,
PLA2G4B, MYORG, CD70, MPO, CMTM3, POC5, SHROOM1, RNASE4, DHDH, CCL2, TAS2R46, OR5I1, FOXD3, NAA30, ZNF583, CEP162, DET1, BRMS1, CBLIF, CCDC80, TLE4, BCR, LRRC26, SERPINE1, PACRGL,
SCP2, INHBC, LIFR, HLA-A, ETV3, PXK, LAS1L, SLC28A2, SLC2A12, CDH26, SLC4A10, C5orf47, TRIM50, PRKCI, CREM, DEPP1, NABP2, GMDS, C16orf78, FGF20, CENPQ, CRYGB, RADX, CLDN6, PDZRN3,
CLDN23, TSLIG3A, KRT28, GAD1, LGALS2, OTUD6B, P2RX3, ZNF567, CTF1, TCAF2, OCM, C17orf67, NAT2, THRSP, PPIL4, TMEM140, GALK1, DNAH10, FAAP24, RPS20, FUT1, FOXG1, PLA2G2D, NIFK, GNAT3,
SDF2L1, RAB7B, VSX1, MMS22L, DUOXA1, SOST, XPA, APOB, MMP2, IL16, NFXL1, OR13D1, MMP19, CRLS1, ZBTB35, KNG1, TBXA2R, NUP210L, GATA4, HAUS3, CYP1A2, MEX3A, FAIM, LXN, PIN1,
TFEC, PDE11A, FGL2, RNF40, GRPEL2, CLIP4, CRH, ANO9, EGLN1, TMUB1, IRAK4, AGRP, SMPX, ACVR2A, FHL2, PDE8B, MBNL3, STBD1, SLC35F6, GPR87, PLPPR5, UGP2, GNAZ, IGF2BP3, MRE11,
TMEM143, EHD2, CSTPP1, TXLNA, STAC2, RNF19A, GPR152, CAMK2G, FFAR4, ADGRA2, FANCA, BTN1A1, HES6, POLD3, PDGFB, IGSF3, ADCY3, FBN1, TPST2, OR51D1, B4GALT2, CD302, ICAM4, NAA10, METTL13,
SPTY2D1, FGD4, ELMOD1, TRH, GPR34, PPP1R14B, RCAN1, AGTR1, CNTF, PLAG1, PLSCR1, EIF3B, NDST3, SLC35B2, CCDC154, NUAK1, OSBPL6, B3GNT4, SLC25A53, ANKAR, NFKBIB, WFDC8, DLX2, CRP, ZNF580,
GPN2, RNF185, PHACTR1, PABPC4, SNRNP27, TCF23, GDNF, LY86, AP1G2, INO80C, EPX, PAPOLA, POFUT4, IAPP, ADGRA3, ZBTB39, TDRD3, VPS37B, LENEP, ABCA6, SLC13A3, DPF2, RPL37, FBLN5, TMEM218,
TRAPPC2L, SLC26A6, MARVELD3, GCGR, DHX29, SDCBP, HSPA14, VAMP8, MEI1, RPA3, CRABP2, LEFTY1, PPP1R14D, PLCZ1, NQO2, ZNF362, SASH3, SNX4, PDCD11, ZBTB46, HEATR5A, APOA2, COL23A1, PTGIR, YIPF7,
RUNDC1, CHD1, PDIA3, UBAC1, MAP3K1, MYRF, GFUS, PARP14, FBXO2, CTXN1, CD177, GPR155, PRKAG3, GALNT11, ZIK1, HEATR3, TMA16, COL14A1, TRIM25, ALOX12B, EPB41L1, FNDC11, TNFAIP3, CRISPLD2, PLCE1,
BCHE, DCAF17, GPT, ZCCHC8

Set: periventricular stratum of ITTh
